Organism: Arabidopsis thaliana
Source: Gene Ontology annotations
Aspect: cellular component
Further genes annotated only to more specific terms: 20522
Evidence codes: IDA direct assay

Genes annotated directly (1):
- AT5G16220 (Octicosapeptide/Phox/Bem1p family protein): located in, IDA PMID:24173806

GO term: intracellular organelle
Organized structure of distinctive morphology and function, occurring within the cell. Includes the nucleus, mitochondria, plastids, vacuoles, vesicles, ribosomes and the cytoskeleton. Excludes the plasma membrane.
Identifier: GO:0043229
Parent terms: is a organelle; part of intracellular anatomical structure
Child terms with annotated genes: extrinsic component of organelle membrane (6); organelle envelope (1582); organelle subcompartment (1043); intracellular membrane-bounded organelle (20272); intracellular membraneless organelle (2942); intracellular organelle lumen (1352)
